CANERTINIB DIHYDROCHLORIDE
Homo sapiens, DGIdb

Targets (5):
- AKT1 (AKT serine/threonine kinase 1): TTD
- ERBB4 (erb-b2 receptor tyrosine kinase 4): inhibitor; ChEMBL
- CXCL8 (C-X-C motif chemokine ligand 8): NCI
- ERBB2 (erb-b2 receptor tyrosine kinase 2): inhibitor; ChEMBL, TTD
- EGFR (epidermal growth factor receptor): inhibitor; ChEMBL, TTD
